Organism: Homo sapiens
Source: Enrichr library Rummagene transcription factors
Set type: gene sets mined from supplementary tables of open-access papers
Resource: https://rummagene.com/

Genes (1554):
OCEL1, TRAF5, PCMTD2, IKBKB, SHPK, CISH, MNMIP1, ANP32B, SUPV3L1, SNAI1, REPS2, UBE2C, NPAS1, FLNB, RPN1, MEF2D, PER2, ANKRA2, LAMB2, CXCR6, MYOZ3, TGM1, PEX12, FRAT1, RNASEH2A,
PLA2G12A, MAG, LMX1B, RASA1, TYRO3, ADCY9, ADD1, ABCD3, ACTL6A, NCK2, ULK4, ZCCHC4, TSNAXIP1, SCCPDH, C2CD5, CCDC170, MRPL13, CYP4B1, SNX3, DBF4, FBXO38, APOBEC3G, SLC30A3, TBC1D31, WDR4,
COMMD10, NPEPPS, EID1, RMND5B, DUSP2, TPX2, OIP5, RBM38, POLQ, CTSL, RSAD1, TCEAL1, KIF13B, MICAL3, EXT1, CCR8, IZUMO4, MSN, RAN, ADA, PRC1, ACTB, MPP2, TNFRSF21, LILRA5,
MED8, KRT7, PFN1, ACADSB, BAIAP3, PTPN22, CASD1, MRTFB, GMNN, DPM1, SLC12A8, LIMK1, SLAMF8, TCTN1, CYB5R1, AQP9, CTSB, RIC8B, FEN1, PJA2, CCDC106, ECEL1, SPC25, ATG5, DVL3,
KARS1, RGS11, CENPA, R3HDM1, ULBP3, NAE1, TOMM40, SPTBN4, SLC35E3, CCNB2, SSTR1, TMEM41B, CHD3, GZMB, RFC2, RBM15, EZH2, CNNM3, TNFRSF10D, LPO, CSNK1G3, ZBTB7A, SNRPD1, PIMREG, CRABP1,
RPIA, G6PC3, SGSM2, RNF14, IFT74, FTL, PNMA3, DAPK1, CTC1, C2, ASNS, APOBEC3F, BBOF1, WBP1L, GP2, COG2, SPOP, REEP5, CCT5, ACSM1, POP1, CD80, ADCY6, DAZAP2, WARS1,
CETN3, NR2E3, PHF2, BCAT2, EFCAB6, TSPAN13, IL21R, GDI2, MX2, CELSR2, CAMLG, E2F2, SALL2, CEP68, STARD13, CREBL2, FOXA1, MYBL2, EFCC1, ZNF174, NOVA1, TRIM66, SLC7A7, BID, INAVA,
NT5DC2, GBP3, BYSL, ELOVL1, NXPH4, CCT4, IFI30, MYO10, AFTPH, TBC1D1, GINS1, MAP4K1, MMP1, MRPS17, CDK4, FYCO1, DNAJC16, RFWD3, TDO2, ZW10, PPP1R26, TOM1L2, RETREG2, NCAPH, STK16,
PTPN2, SKP2, CYCS, ENTPD5, ERBB4, CTSV, ODC1, GPRC5B, HSPA14, RPH3AL, FDPS, MT1X, ARPC5, SERPINA5, DNAAF11, B3GNT3, PCDH1, VEZF1, LILRA1, NDRG1, ESPL1, HSD17B4, SP140, UGP2, NXPH3,
RIPK2, ATAD3A, CARD9, PHGDH, KCNK5, DDX19A, ST14, ABCA3, KIF4B, PARPBP, P2RX4, DOCK1, ADCY7, CTLA4, CLCN4, FABP7, COL11A2, LILRA4, DZIP3, DNMBP, RETREG3, MATR3, TAP2, SNRPGP15, HCCS,
CPA3, AURKB, CAMKV, PDK1, GATAD1, PGGT1B, HK3, PDCD1LG2, RAB6B, RETREG1, NUTF2, CHFR, WDR62, SLC16A3, MAP3K1, TLE6, PLA2G10, SPDL1, CDKN3, SMCO4, SDCBP, PRICKLE4, IGBP1C, TNFRSF10C, IL2RA,
RNF141, CAD, IMPACT, CDCA8, DNA2, DYNC2H1, PLAAT1, ADGRG6, SLC44A4, TBX3, TFF3, AGTR1, PSMC2, ATP1A2, UPF3B, DZANK1, GBP2, BARX1, PLTP, CASQ1, IMPA2, POLA2, IL2RG, MRAS, FAF1,
INCENP, ASB8, CDCA3, KIAA0232, NCAPG, AP2M1, CARD10, COQ3, ARMC9, NUSAP1, MPZL2, XPNPEP1, FLNA, KPNA2, TRIM23, GATA6, SYNCRIP, COQ9, CHRD, GGH, GUCA1ANB-GUCA1A, CCNE2, CHAC1, ADGRE5, FBXO21,
ULBP1, SREK1IP1, RTL8A, CYRIA, MCM6, DUSP9, TMEM51, RAI2, APH1B, TUBA4A, ACE2, NMI, GNL2, CSNK2A2, CTSA, CHN1, SP140L, BBS10, PDSS1, MKI67, NABP1, LYN, PTMA, SMARCB1, BCL2,
PSMA7, BCL2A1, ICOS, DCAKD, NEBL, SIRPA, TRIM8, MZF1, LRRC17, CDON, ZNHIT3, ACAT2, FBXW4, AUNIP, TMEM132A, RFC3, G6PD, LBR, CACNA1F, SACM1L, RRP1B, AP2B1, RHCG, MYLIP, ANXA9,
PPARD, SNRPG, ASB13, NARF, GMDS, CRBN, GZMH, CPA4, CKM, GSTP1, ZNF446, GALC, PILRB, AMD1, SLC16A6, TRH, TNFRSF9, CCL5, PPA1, TUBB, SIRPB1, RFC4, CIAPIN1, FAAH, HSPE1,
SERINC1, EBP, B3GAT1, PRKCQ, RIOX2, TREM1, MAPT, SLC22A1, ATP9B, KAT6B, BTF3, KLHDC2, H2AX, SMARCC2, ATG14, ZWINT, CASP5, EIF4B, CTRL, BIRC5, GPI, UBE3B, MCM4, SHCBP1, LMO4,
TCTN2, YEATS2, RHBDL1, ERBB3, GRK6, ECE2, KATNA1, RBM28, PSPH, E2F4, PGK1, GLI3, CCL3L3, MTERF3, SLC7A4, DNMT1, COL4A4, YWHAQ, SLCO5A1, ME1, AGGF1, GTPBP8, NUDT18, EML2, GIN1,
TLE1, APOC1, CENPO, KCNE4, HJURP, MCM2, CHEK1, RCC1, TMEM45A, PTK7, RIPK4, KIF16B, PFDN2, CDC25B, AMFR, B4GALT5, SIRPG, SH2B2, SYTL2, UPK2, TRPM8, NFIL3, ASF1B, HDAC2, EGFL6,
HIF1A, SLC15A3, PLEKHF1, KCTD5, SKAP1, GPN1, E2F1, NRBP1, CGRRF1, BCAS1, GREB1, MAGI2, PLAT, SIRT3, PDHA1, TTLL4, UCK2, BMAL2, SCN1B, PRKY, CITED1, EPHX2, DDOST, GATAD2A, ORC1,
FOXP3, CHEK2, SLAMF7, PLK4, PPIB, TACC3, ICAM1, CYP2A7, SSH3, E2F3, LYPD1, PITPNB, RASAL1, SMARCA4, PIR, TCF3, PCM1, BECN1, IFT38, CYBRD1, ABCC8, ASTN2, SPOCK2, KBTBD4, QTMAN,
SLC22A5, DSN1, ORC6, PROM1, UFD1, WDR77, POLD1, LILRA3, VCAM1, YBX1, ADSL, IFT140, RARRES1, EDA2R, GMPS, CA9, FZD9, PYY3, EED, LAMP3, RTCA, PUM3, SLC30A5, NAV3, BUB1B,
SPEF1, PSMG1, RBM5, ABCF1, MMP12, KIF20A, GALNS, ELF5, FAM204A, GINS3, SUOX, TMEM260, ZNF287, ATP5F1C, KCNG1, DCTN4, SLC16A10, SHMT2, INSL3, DGKZ, ZMYND10, TEX10, ZWILCH, KCNH1, ADGRB2,
PRLR, ACOT7, IVD, LCT, HSD17B8, WDR25, ACOT9, UPP1, PADI2, ZNF516, CBX2, VPS37B, TEAD4, TIMM44, SKP1, SEMA7A, SSRP1, STMN1, SEC14L2, APBB3, LILRB2, DMXL1, PIGV, CD24, ATP1B3,
GDF15, ZNF136, NMB, CDC7, GPR3, CCDC40, CACNA2D2, SH2D2A, CSRP2, CYRIB, TMEM158, CHIC2, CFL1, FBXO5, GUCA1A, ZCCHC10, KCNK12, SNX1, QDPR, CCR1, FEM1C, DEPDC1, DELE1, EVL, SLC25A32,
RPL39L, FANCI, MTHFD2, ARL4C, ZBP1, LTA, APOBEC3H, MFAP3, P2RY6, PPP1R3C, GLS2, ST8SIA1, PIGB, PDXK, BBS1, SMOX, MCM3, TSPYL5, ITGB7, HPSE, HMMR, PFKP, PRDX4, DNAAF8, NTAN1,
CD180, COQ7, PWP2, GTPBP4, PRTN3, MEMO1, HSPA1L, UCHL1, LAG3, CD6, SOX11, SLC7A2, OPN3, TUBG2, MELK, ARL1, GPD1L, TMEM9B, PNO1, SNRPA, TRAK1, PSAT1, PDK2, GFRA3, THOC5,
ATAD3B, FPR2, LRBA, PSRC1, YARS1, KIF2C, FAM120A, ARMCX5, ME2, CLBA1, INTS12, DNAI4, GLRB, PTP4A2, LILRA6, ZNF236, IL15RA, H2AZ1, CRIP1, GPSM2, PNPLA3, MID1, CHRNA5, PTGER3, MRPL2,
SLC4A8, CARM1, TUBB3, EDEM3, MYO5C, POLR1C, CHD7, LDHB, KIF15, COASY, NCAPD2, ARL3, ASAH1, GSTM3, SYT1, ODR4, SAXO6, GLUD1, KIAA0040, EML4, LILRB5, CD46, SRD5A1, POLR2D, EPB41L5,
RHOBTB2, DBI, E2F8, ART3, GIGYF2, OLAH, SINHCAF, BMERB1, FABP5P3, ENO1, TRIP13, CCNG2, MEAK7, CALR, NRBF2, ABLIM3, LCK, MRPS22, TONSL, EIF2S2, WDR3, SLC6A16, PAN2, PRKAB1, HEXIM1,
TLE3, BAG1, CGGBP1, ANKMY1, COA7, CD7, RIN3, HEMK2, CD68, HHAT, STIP1, ERBIN, H2BC11, ABCC4, BCAS3, RHBDF2, CDC6, MCM5, TPSG1, COLGALT1, CCL18, GSTCD, SLC35C1, WDR12, SUMO3,
ZPR1, NUBPL, KHSRP, SH3GL3, MAD2L1, BRD8, NELFCD, ANKS1B, CHST11, SSBP2, CNOT8, ATP7B, PKM, TPD52L2, DNMT3B, PCNA, GRAMD1C, BAK1, EPHB6, MYB, PSMB9, SZRD1, OTUD7B, PLA2G7, TFRC,
FRS2, GATA3, FBXO3, SMARCE1, LAMA3, ATF4, PEX19, RTL8B, PGR, MAP3K12, NUDT6, SIGLEC1, TUBA1B, UGCG, MED7, IGF2BP2, SNRPC, KIAA0319L, PDIA5, XRCC2, QPRT, USH2A, GABRQ, FLVCR2, DTX3,
MATN3, TXNL4B, THSD4, FKBP1C, TOR1AIP1, IGFALS, CEP55, IFRD1, BCL11B, RAD54L, RABEP1, ZNF670, SERBP1, RGS12, BTD, DNAJC11, STK38, CBX7, KIFBP, ZNF629, VPS39, PARD6B, PLAUR, CCND1, ITPR1,
COA3, NCF2, SERPINB6, WDR43, SIGLEC24P, MCCC2, CCNB1, CSAD, NFATC4, IFI44, LSM6, FKBP1A, MRPS30, IQCH, ANGEL2, MPHOSPH6, NUP205, VIPR1, IDH2, CACNA1D, RHEB, CYP2A6, RAB11FIP3, MAN2B2, NRDC,
ZSCAN26, ARPC2, SPATA6, TBC1D19, SDC1, USP6NL, FOLH1B, STX18, MEGF9, BCAM, MAB21L4, DDC, MTMR9, CORO1C, SMAD5, CDKN2A, RACGAP1, TBC1D9, FABP5, MPHOSPH10, CMC2, PARP3, CSTB, STC2, PPP2R5D,
LFNG, LPIN1, FRY, TCP1, CXCL9, EFHC1, CERT1, ABCD1, PRKX, ZFYVE16, TK1, ERCC6L, GMPR2, RPP40, NXN, GRIK3, BCAT1, RARA, TUBA1C, TAF11, PURA, OR2C1, TAP1, MIS18A, CCL7,
DOK1, MTA2, NASP, RAB17, GLRX3, PREP, MLPH, SLC15A1, SUV39H2, MRFAP1, RHOF, CELSR1, EIF4G1, RANGAP1, KYNU, GGNBP2, AKAP9, PDIA4, SETBP1, TNS2, CCNE1, LZTFL1, SLC2A5, CCL8, NDFIP1,
CHAD, PNMA1, ACBD4, KHDRBS3, TIMCC, CFAP20, CYP2A13, MAGI1, SLC52A1, SLC35A2, PRIM2, TFF1, DHX40, LRP2, DDIT4, RPS6KA6, STIL, CALU, MX1, FUT8, HMGB3, MARCO, SEZ6L, SLC12A1, ST6GAL1,
LILRA2, MAP2K4, CLCN5, PIGH, B3GNT4, HSD17B10, ASPM, LILRB1, JAK3, ZNF280D, SECISBP2, RALY, AP1B1, DALRD3, RGS5, VRK1, HRC, KIF18A, LYZ, DOC2A, GIPR, DMAC2L, SLC24A1, DNALI1, DACH1,
CFAP43, ZFP2, RNASEH1, GINS4, MADD, APPL2, FUCA1, SOCS1, WDR19, SLC14A2, BMS1, TIMM8A, HMGA1, MRPL11, PGLYRP4, NAT2, SF3A3, ALDH6A1, MCCC1, FPR3, PANX1, BTG3, NAT1, JOSD1, CTSO,
COX6C, IFT88, LANCL1, AGR2, MT2A, NT5C2, CPEB3, ICE2, HNMT, FOSL1, FARP2, MCM7, KCNJ3, KLHL41, PIEZO2, GLCE, ADAM19, DPH2, IGF1R, CLSTN2, SLC6A11, SLC5A6, SFT2D2, NFKBIE, CDC42EP1,
TBC1D15, SF3B3, ENY2, XPA, UBE2V2, MCC, F5, SEC61A1, TMEM144, GAPDH, COX11, FANCA, FUT4, CALCOCO1, EN1, NCAPG2, L1CAM, CTR9, PLCH1, ATG2B, USP39, HMGCL, KCND3, NDUFA5, ANXA6,
APOBEC3B, MINDY1, NDC80, DYNC2I1, FPGT, TRPV2, ITM2C, ADCY1, TBC1D12, COTL1, CLEC7A, GBP1, MYO1E, CBFB, CTPS1, AKAP10, BUB1, IRAK1, IFIH1, NEK11, TOMM22, SPG11, APBA2, TEX30, SLC25A13,
LSM2, DCLRE1B, NRIP1, IFNG, CCNG1, MACIR, RSU1, AHSA1, DNAJC9, TAGLN2, ARFIP2, TARS1, MICALL1, SEMA3C, DNAI7, CHAF1B, CXCL10, CCNH, CENPF, SLC7A8, RUNX3, BORA, DNAH7, RECQL4, RAMP2,
HDAC11, ARPC5L, CCNJ, S100A9, PYY, TAF5, ALG3, JMJD6, STK32B, GPR135, BLM, GPR19, RALGPS1, F7, SMG6, MAP4K4, SPACA9, SLC10A3, DEK, KIFC1, MSH6, PSME4, ULBP2, GART, TSPAN31,
DRC3, PCNX4, C5AR2, MAGED2, CD38, PKMYT1, UTP14C, PDE6B, SLC39A6, DNAH9, PSMD7, FOLH1, EMX1, COG7, CPB1, WNT6, DNAJC12, KANSL3, PABPC4, VAMP4, ATP5MC3, RNF24, DSCC1, LAD1, SLC18A2,
XBP1, AGTPBP1, TMED7-TICAM2, AARS1, TXNDC15, CDT1, CTSZ, PRF1, ORAI3, CLDN14, IGF2BP3, FOXM1, COQ6, MYG1, SLC27A2, BTRC, HSPD1, VGLL1, RSAD2, DDB2, CHI3L1, CENPN, INPP4B, KIF11, KRT83,
PIM2, ALDH3A2, KCNK15, PIP4K2B, SLC52A2, SIGLECL1, SLC43A3, NR4A2, CKS2, CDC123, CHD1, FMO5, ATP11B, TIMM8B, IVNS1ABP, FBXL7, SEMA3B, BSN, SLURP1, SH3BGRL3, SEMA3F, CHCHD3, PPM1A, ATAD3C, KATNIP,
TKT, ZNF333, CFLAR, SLC19A2, CIRBP, SLC26A3, NOL10, SCPEP1, LCMT2, CCT6A, RPP25, SESN1, DKK1, SARAF, KCTD3, PPP3R1, BCL11A, REEP1, THEMIS2, TNIP3, DKC1, RAD17, PGPEP1, CEP290, PHF7,
RAD54B, CENPE, JADE2, PVR, TMPRSS6, MTMR2, WDR6, NDUFA9, NOS1AP, RGS20, THPO, AFF3, HEMK1, TNFRSF10B, UBE2E3, DNMT3A, LIMD2, USB1, S1PR2, ACTR3, RAD51AP1, CBS, DDX27, RLN2, BTG2,
ATRIP, LGMN, DHCR7, RRM2, FBXL2, DCPS, ADGRG1, CENPM, CCL20, PLK1, NEIL3, SRM, EMC8, NUMA1, SAP30L, LMNB1, BACE2, EIF4EBP1, NIP7, KLRD1, LRP2BP, HYOU1, UTP14A, EZH1, ATG3,
HSD17B2, PSMB2, ALAD, CTSS, CFAP44, CTSC, NKAIN1, KIF23, ABCG2, RCOR3, LPXN, SUV39H1, TMSB10, DONSON, ESR1, CKS1B, KRT81, SNRPA1, ECI2, NPL, FSCN2, FUZ, IMMT, VAMP2, PALM,
MAN2B1, PAK1IP1, DHX29, ABAT, PTPRT, SCUBE2, ZC3H15, RPS6KB2, THTPA, TBPL1, XPC, MSH3, ZNF880, MICU2, RANBP1, ARHGAP11A, KCNJ10, CIB2, GLUD2, MVD, TMEM106B, CSE1L, RAP2B, CARF, IL36RN,
XRCC6, NETO2, OPRK1, CCL2, NCK1, SPATA20, CX3CR1, CEBPB, ILF2, KCMF1, TNFRSF10A, YWHAZ, FAM234B, FOXN1, GDAP1, CISD1, LSR, LMNB2, DDN, CCL3, NPY1R, INA, APOBEC3D, DSC2, MPHOSPH8,
TMED7, MPPE1, APPBP2, SNRPD3, PGD, KIF4A, RPGR, CSNK1A1, CLGN, IRX5, SLC39A9, RHOB, COX5A, SYNJ2BP, PCSK6, RASSF4, HBP1, LRP8, FNDC3B, KIF3A, INTS8, PATJ, MORC2, C5, UTP11,
TOM1L1, CDC25A, HPN, LY6E, CENPI, TSPAN1, IKZF5, SEMA3G, CXCL11, AVEN, ASS1, PDIA6, SMC6, IFNAR2, SRPK1, CST5, GAMT, TET3, CST3, ADAMDEC1, TTK, AHNAK, PIGG, PIERCE1, DCLK1,
BBS4, GAL, BMPR1B, CD163, NECTIN1, CASP4, ADM, ATP8B1, FBP1, SLC6A8, CACYBP, GTSE1, TMBIM4, TRMU, IFT54, METTL25B, ARFIP1, PTDSS1, S100A11, CHST2, CRY2, RAD51, CD83, DMRT1, AGBL2,
LAMP5, YES1, MAGOH, CAMTA2, IGBP1, MTFR1, ATPAF2, MOAP1, ADGRE2, RAD50, DYNC2LI1, MCUR1, DDX39A, JPT1, ATP6V1G2, IGFBP4, SLC2A6, TPI1, EPHB2, PDCD5, FBXL5, DLG4, KIF14, POLI, CDKL3,
SPATA7, PSMD2, MRFAP1L1, MRPL15, CDC20, IL12RB1, KCNQ4, NISCH, NUP93, FCHO1, IRS1, PSMA4, STAT1, HDGF, DYSF, MAP2K3, SERPINH1, XPOT, GNAS, HIRA, MYO9B, DAZAP1, RTL8C, NME5, NBEA,
VPREB3, LETMD1, PDE11A, TRIM45, AURKA, UBL3, RBKS, RNF103, PRX, APEX2, DCPH1, MRPS27, CD72, IL12RB2, ICA1, EXO1, TESMIN, TGS1, CCL3L1, KCNN4, WFS1, KIF5C, ZNF235, RLN1, GLT8D1,
GFRA1, SCN7A, BIN2, CD86, CSK, U2AF1, SLC7A5, RPS27L, CDH3, ARPC1B, CCNA2, TROAP, SOD2, GABBR2, MRGBP, LRIG1, S100A8, RNASE4, PSMD14, MISP, PPM1G, AIM2, HIGD1B, TYMS, SPAG8,
GRIA2, ARMCX2, HEBP1, HLA-DOB

Gene list: PMC4609150-13073 2015 228 MOESM2 ESM.xlsx-TP53-Gene TP53
Study: PMC4609150
